regulation of epithelial cell proliferation involved in lung morphogenesis (GO:2000794)
Rattus norvegicus, miEAA, GO Annotations indirect mature

microRNAs (1):
- rno-miR-101a-3p
